PMC10245467-mmc3.pdf-46-ZNF487 ZNF487
Homo sapiens, Enrichr library Rummagene transcription factors

Study: PMC10245467
Set type: gene sets mined from supplementary tables of open-access papers
Resource: https://rummagene.com/

Genes (57):
SULT1A2, RRP12, MRPS2, COX8C, KRTAP9-8, ELAC1, KRTAP9-9, CD209, CPB2, AIRE, NGLY1, NUDT7, COL23A1, PCNX2, KRTAP9-4, LARP1, LGALS8, OS9, ARFGEF1, KLHL28, FNDC3A, LRTM2, SNAP25, SULT1A4, MAPK15,
KRTAP9-7, PRKD3, IL17RA, ZNF32, PLCG1, TTC23, KRTAP16-1, RPE65, EVI5L, TFF3, SULT1A3, MUC4, KRTAP9-3, LGI2, SCP2D1, MUC21, BDH2, RIOX1, ANKS4B, SULT1A1, FAM161B, ZNF251, KRTAP9-6, SAXO1, SNX24,
ARHGDIA, ST8SIA3, ADAMTSL5, KRTAP9-2, KDM6B, GRID1, ZBTB12
